spermatogenic failure 71
Xenopus laevis, Alliance of Genome Resources disease annotations

A spermatogenic failure characterized by nonobstructive azoospermia that has material basis in homozygous mutation in the ZSWIM7 gene on chromosome 17p12.

Identifier: DOID:0070570
Synonyms: SPGF71
Parent terms: is a autosomal recessive disease; is a spermatogenic failure
Evidence codes: IEA electronic annotation

Associated genes (1):
- zswim7.L (zinc finger, SWIM-type containing 7 L homeolog): implicated via orthology, IEA based on ZSWIM7 (Hsa)
